Organism: Rattus norvegicus
Source: miEAA, miRWalk GO mature

microRNAs (4):
- rno-miR-1-3p
- rno-miR-144-3p
- rno-miR-206-3p
- rno-miR-320-3p

microRNA set: GO0046326 positive regulation of glucose import
